# Large Intestine-mature Enterocyte

Organism: Homo sapiens
Source: Enrichr library Tabula Sapiens
Set type: marker genes of a cell type
Resource: https://tabula-sapiens-portal.ds.czbiohub.org/

Genes (100):
- ITM2C (integral membrane protein 2C)
- MT1G (metallothionein 1G)
- B2M (beta-2-microglobulin)
- ACTG1 (actin gamma 1)
- JUN (Jun proto-oncogene, AP-1 transcription factor subunit)
- MT-ND2 (mitochondrially encoded NADH dehydrogenase 2)
- ELF3 (E74 like ETS transcription factor 3)
- IER2 (immediate early response 2)
- CEACAM1 (CEA cell adhesion molecule 1)
- S100A6 (S100 calcium binding protein A6)
- GUCA2A (guanylate cyclase activator 2A)
- HLA-C (major histocompatibility complex, class I, C)
- MUC12 (mucin 12, cell surface associated)
- MYL6 (myosin light chain 6)
- KRT20 (keratin 20)
- SGK1 (serum/glucocorticoid regulated kinase 1)
- KLF6 (KLF transcription factor 6)
- CLCA4 (chloride channel accessory 4)
- MT-ATP8 (mitochondrially encoded ATP synthase 8)
- MT-CO1 (mitochondrially encoded cytochrome c oxidase I)
- CST3 (cystatin C)
- CALM1 (calmodulin 1)
- EPCAM (epithelial cell adhesion molecule)
- MT-ND4L (mitochondrially encoded NADH 4L dehydrogenase)
- MT-ATP6 (mitochondrially encoded ATP synthase 6)
- CEACAM7 (CEA cell adhesion molecule 7)
- CTSD (cathepsin D)
- CLDN3 (claudin 3)
- MYL12B (myosin light chain 12B)
- JUND (JunD proto-oncogene, AP-1 transcription factor subunit)
- HLA-A (major histocompatibility complex, class I, A)
- COX4I1 (cytochrome c oxidase subunit 4I1)
- SERF2 (small EDRK-rich factor 2)
- UBB (ubiquitin B)
- ELOB (elongin B)
- CEACAM5 (CEA cell adhesion molecule 5)
- PCK1 (phosphoenolpyruvate carboxykinase 1)
- FABP1 (fatty acid binding protein 1)
- ACTN4 (actinin alpha 4)
- TMBIM6 (transmembrane BAX inhibitor motif containing 6)
- CDHR5 (cadherin related family member 5)
- MUC13 (mucin 13, cell surface associated)
- MT-ND3 (mitochondrially encoded NADH dehydrogenase 3)
- ATP5F1D (ATP synthase F1 subunit delta)
- LGALS4 (galectin 4)
- SLC26A2 (solute carrier family 26 member 2)
- PPDPF (pancreatic progenitor cell differentiation and proliferation factor)
- KRT8 (keratin 8)
- MT-ND6 (mitochondrially encoded NADH dehydrogenase 6)
- TMSB10 (thymosin beta 10)
- MT-CO2 (mitochondrially encoded cytochrome c oxidase II)
- MT2A (metallothionein 2A)
- PHGR1 (proline, histidine and glycine rich 1)
- CLDN7 (claudin 7)
- UGT2B17 (UDP glucuronosyltransferase family 2 member B17)
- MT1E (metallothionein 1E)
- MT-ND1 (mitochondrially encoded NADH dehydrogenase 1)
- SLC26A3 (solute carrier family 26 member 3)
- EIF1 (eukaryotic translation initiation factor 1)
- SELENBP1 (selenium binding protein 1)
- CLDN4 (claudin 4)
- SH3BGRL3 (SH3 domain binding glutamate rich protein like 3)
- VMP1 (vacuole membrane protein 1)
- PTMA (prothymosin alpha)
- TPT1 (tumor protein, translationally-controlled 1)
- DDX5 (DEAD-box helicase 5)
- LGALS3 (galectin 3)
- H3-3B (H3.3 histone B)
- TMSB4X (thymosin beta 4 X-linked)
- SCNN1B (sodium channel epithelial 1 subunit beta)
- HSP90AA1 (heat shock protein 90 alpha family class A member 1)
- IFI27 (interferon alpha inducible protein 27)
- GAPDH (glyceraldehyde-3-phosphate dehydrogenase)
- COX5B (cytochrome c oxidase subunit 5B)
- KRT19 (keratin 19)
- TSPAN1 (tetraspanin 1)
- AHNAK (AHNAK nucleoprotein)
- SELENOP (selenoprotein P)
- ATP1B1 (ATPase Na+/K+ transporting subunit beta 1)
- PIGR (polymeric immunoglobulin receptor)
- TSC22D1 (TSC22 domain family member 1)
- S100A10 (S100 calcium binding protein A10)
- CA4 (carbonic anhydrase 4)
- HLA-B (major histocompatibility complex, class I, B)
- TSPAN8 (tetraspanin 8)
- BSG (basigin (Ok blood group))
- MT-CYB (mitochondrially encoded cytochrome b)
- MT-ND4 (mitochondrially encoded NADH dehydrogenase 4)
- FXYD3 (FXYD domain containing ion transport regulator 3)
- KRT18 (keratin 18)
- CD24 (CD24 molecule)
- FTH1 (ferritin heavy chain 1)
- CA2 (carbonic anhydrase 2)
- FOS (Fos proto-oncogene, AP-1 transcription factor subunit)
- CA1 (carbonic anhydrase 1)
- MT-CO3 (mitochondrially encoded cytochrome c oxidase III)
- COXFA4L3 (cytochrome c oxidase associated subunit FA4L3)
- MT-ND5 (mitochondrially encoded NADH dehydrogenase 5)
- IL32 (interleukin 32)
- ATP5ME (ATP synthase membrane subunit e)
